histone H2B deubiquitinase activity
Gallus gallus, Gene Ontology annotations

A histone deubiquitinase that cleaves ubiquitin from a histone H2B protein to which it is conjugated.

Identifier: GO:0140936
Parent terms: is a histone deubiquitinase activity
Aspect: molecular function
Evidence codes: IEA electronic annotation

Genes annotated directly (3):
- A0A8V1ALD4: enables, IEA
- USP22 (ubiquitin specific peptidase 22): enables, IEA
- USP49 (ubiquitin specific peptidase 49): enables, IEA
